Organism: Danio rerio
Source: Alliance of Genome Resources disease annotations
Further genes annotated only to more specific terms: 919
Evidence codes: IEA electronic annotation

Associated genes (2):
- wt1a (WT1 transcription factor a): marker via orthology, IEA based on WT1 (Hsa)
- wt1b (WT1 transcription factor b): marker via orthology, IEA based on WT1 (Hsa)

Disease: male reproductive system disease
A reproductive system disease that affects male reproductive organs.
Identifier: DOID:48
Synonyms: male genital disease; male genital diseases
Parent terms: is a reproductive system disease; is a Male Urogenital Diseases
Child terms with annotated genes: epididymis disease (3); spermatic cord torsion (3); male infertility (160); varicocele (11); penile disease (68); sexual dysfunction (49); testicular disease (140); prostate disease (513); infertility (190); Male Genital Neoplasms (492); Sexually Transmitted Diseases (154)
